HP_FIBROADENOMA_OF_THE_BREAST
Homo sapiens, MSigDB 2026.2.Hs, Human Phenotype Ontology

Fibroadenoma of the breast. A benign biphasic tumor of the breast with epithelial and stromal components. [https://orcid.org/0000-0002-0736-9199, PMID:23396888]

Exact source: HP:0010619

Members (8):
PDE11A, PRLR, PRKAR1A, FASLG, CASP10, PTEN, APC, FAS
